# Vulvar cancer

Organism: Homo sapiens
Source: Enrichr library Rare Diseases GeneRIF Gene Lists
Set type: genes associated with a disease
Resource: https://www.ncbi.nlm.nih.gov/gene/about-generif

Genes (133):
ABCG2 AKT1 ALDH1A1 AREG BBC3 BIRC5 BRAF CA9 CASP3 CCNB1 CCND1 CD24 CD274 CD83 CDC25B CDC25C CDH1 CDH2 CDK1 CDKN1A CDKN1B CDKN1C CDKN2A CDKN2B CDX2
CFL1 CHEK2 CRP CTNNB1 CXCR4 DEFA5 DLG1 DOCK8 EDNRB EGFR ERBB2 EREG ERG ESR1 ESR2 FASN FGFR3 FHIT FLI1 FOLR1 FOXP3 GATA3 GNA11 GNAQ H2AX
HAVCR2 HIF1A HLA-A HLA-B HLA-C HLA-DQB1 HLA-DRB1 HMGA2 HMGB1 HRAS IDO1 IL1A IL1B IL1RN IL2 IL6 IRF6 JUP KIT KLRC1 KRAS KRT17 KRT19 L1CAM LGALS1
LTA MAPK8 MCM2 MIR100 MIR103A1 MIR16-1 MIR191 MIR19A MIR223 MIR30C1 MIR3147 MIR423 MIR425 MIR590 MIR93 MIRLET7A1 MKI67 MLH1 MMP2 MSH2 MYB NFIB NME1 NOS3 NRAS
PDCD1LG2 PIK3CA PLAG1 PROM1 PTEN PTGS1 PTGS2 PTPRD RB1 RHOA ROCK1 RPS6 SFN SH3GL2 SLC2A1 SMAD4 SMARCB1 SOX2 SPRR2G STING1 STMN1 TERT TGFB1 TGFBR2 TNC
TOP2A TP53 TP63 VDR VEGFA WEE1 YWHAB YWHAE
